protein insertion into mitochondrial inner membrane
Caenorhabditis elegans, Gene Ontology annotations

The processes mediating the insertion of proteins into the mitochondrial inner membrane. Mitochondrial inner membrane proteins can get inserted from the cytosol, by crossing the outer membrane and being guided by an inner membrane translocase complex into their final destination in the inner membrane. Some proteins present in the intermembrane space can get inserted into the inner mitochondrial membrane. Finally, some proteins are inserted into the inner membrane from the matrix side of the membrane.

Identifier: GO:0045039
Synonyms: mitochondrial inner membrane protein import; protein import into mitochondrial inner membrane; protein transport into mitochondrial inner membrane
Parent terms: is a inner mitochondrial membrane organization; is a mitochondrial protein import pathway
Aspect: biological process
Evidence codes: IBA biological aspect of ancestor; IEA electronic annotation; IMP mutant phenotype

Genes annotated directly (4):
- tin-10 (Mitochondrial import inner membrane translocase subunit Tim10): involved in, IMP PMID:15485840; IBA
- C47G2.3 (Mitochondrial import inner membrane translocase subunit tim-22): involved in, IEA; IBA
- tin-9.1 (Mitochondrial import inner membrane translocase subunit Tim9): involved in, IMP PMID:15485840
- tin-13 (Mitochondrial import inner membrane translocase subunit tim-13): involved in, IBA; IEA

Genes annotated directly: involved in, IBA (4):
- R04F11.5 (Mitochondrial import inner membrane translocase subunit Tim29)
- Y94A7B.11 (Reactive oxygen species modulator 1)
- tomm-70 (Mitochondrial import receptor subunit tomm-70)
- romo-1 (Reactive oxygen species modulator 1)
